SOX10 (SRY-box transcription factor 10)
Homo sapiens, TransmiR v3, literature

Activated microRNAs (2):
- hsa-mir-335: PMID 28370559
- hsa-mir-338: PMID 22064487, 28370559
